Organism: Homo sapiens
Source: Harmonizome dataset Pathway Commons Protein-Protein Interactions
Set type: interacting protein
Association: protein-protein associations from low-throughput or high-throughput protein-protein interaction data
Measurement: association by data aggregation

Genes (8):
- APP (amyloid beta precursor protein)
- EEF1G (eukaryotic translation elongation factor 1 gamma)
- IKBKG (inhibitor of nuclear factor kappa B kinase regulatory subunit gamma)
- NEDD4L (NEDD4 like E3 ubiquitin protein ligase)
- NUCLEOLIN (nucleolin multifunctional protein)
- PRNP (prion protein (Kanno blood group))
- RANBP9 (RAN binding protein 9)
- SNCA (synuclein alpha)

Gene set: ADAP2
ArfGAP with dual PH domains 2.  (NCBI Entrez Gene Database, 55803)
Link: http://www.ncbi.nlm.nih.gov/gene/55803
